positive regulation of substrate adhesion-dependent cell spreading (GO:1900026)
Rattus norvegicus, miEAA, GO Annotations indirect mature

microRNAs (1):
rno-miR-124-3p
